Compound: TALAZOPARIB
Species: Homo sapiens
Database: Probes & Drugs

Targets (9):
- PARP3 (poly(ADP-ribose) polymerase family member 3): biochemical pActivity 7.62
- TNKS (tankyrase): biochemical pActivity 7.28
- PARP10 (poly(ADP-ribose) polymerase family member 10): biochemical pActivity 5.24
- PARP2 (poly(ADP-ribose) polymerase 2): inhibitor; biochemical pActivity 9.06; cellular pActivity 8.14; drug target
- PARP1 (poly(ADP-ribose) polymerase 1): inhibitor; biochemical pActivity 9.22; cellular pActivity 8.75; drug target
- PARP8 (poly(ADP-ribose) polymerase family member 8): biochemical pActivity 5.96
- PARP11 (poly(ADP-ribose) polymerase family member 11): cellular pActivity 6.85
- PARP4 (poly(ADP-ribose) polymerase family member 4): biochemical pActivity 9.15
- PARP16 (poly(ADP-ribose) polymerase family member 16): biochemical pActivity 6.0
